Human papillomavirus 126 hypothetical protein (gene: HpV126gp2)
Homo sapiens, Enrichr library Virus-Host PPI P-HIPSTer 2020

Set type: human proteins that interact, or are predicted to interact, with a virus or viral protein
Resource: http://phipster.org/

Genes (36):
- HNRNPK (heterogeneous nuclear ribonucleoprotein K)
- UBD (ubiquitin like modifier D)
- DPPA5 (developmental pluripotency associated 5)
- SRC (SRC proto-oncogene, non-receptor tyrosine kinase)
- GSK3B (glycogen synthase kinase 3 beta)
- VARS1 (valyl-tRNA synthetase 1)
- PCBP2 (poly(rC) binding protein 2)
- ITGA4 (integrin subunit alpha 4)
- ADRB2 (adrenoceptor beta 2)
- RAD23B (RAD23 nucleotide excision repair protein B)
- SQSTM1 (sequestosome 1)
- BRCA1 (BRCA1 DNA repair associated)
- TRIB3 (tribbles pseudokinase 3)
- CD8A (CD8 subunit alpha)
- FN1 (fibronectin 1)
- STAT3 (signal transducer and activator of transcription 3)
- MSN (moesin)
- TARS1 (threonyl-tRNA synthetase 1)
- RB1 (RB transcriptional corepressor 1)
- UBC (ubiquitin C)
- RBL1 (RB transcriptional corepressor like 1)
- SUMO1 (small ubiquitin like modifier 1)
- PCBP1 (poly(rC) binding protein 1)
- ELAVL1 (ELAV like RNA binding protein 1)
- RBL2 (RB transcriptional corepressor like 2)
- CDK2 (cyclin dependent kinase 2)
- ZNF883 (zinc finger protein 883)
- EZR (ezrin)
- EGFR (epidermal growth factor receptor)
- ESR1 (estrogen receptor 1)
- SUMO2 (small ubiquitin like modifier 2)
- GRB2 (growth factor receptor bound protein 2)
- SMAD3 (SMAD family member 3)
- IGF2BP1 (insulin like growth factor 2 mRNA binding protein 1)
- STAT1 (signal transducer and activator of transcription 1)
- VCAM1 (vascular cell adhesion molecule 1)
